# proline-tRNA ligase activity

Organism: Schizosaccharomyces pombe
Source: Gene Ontology annotations
Aspect: molecular function
Evidence codes: IBA biological aspect of ancestor; IEA electronic annotation; IMP mutant phenotype; ISS sequence or structural similarity

Catalysis of the reaction: ATP + L-proline + tRNA(Pro) = AMP + diphosphate + L-prolyl-tRNA(Pro).

Genes annotated directly (2):
- prs1 (proline--tRNA (Pro) ligase Prs1): enables, IMP PMID:29330317; IEA; IBA
- SPOM_SPBC24C6.03 (proline--tRNA (Pro) ligase): enables, IEA; ISS; IBA

Identifier: GO:0004827
Synonyms: prolyl-tRNA synthetase activity
Parent terms: is a aminoacyl-tRNA ligase activity
